# YBX3 (Y-box binding protein 3)

Organism: Homo sapiens
Source: RegNetwork

Targets (8):
PCBP2, RALA, NFYB, MAPK1, TJP1, CDK4, GSK3B, VEGFA
